Relations of Homo sapiens GHRH in curated interaction databases, through Pathway Commons

GHRH interacts with CDH23 (BioGRID) [PMID 33961781]; DPP4 (IntAct) [PMID 21314817]; FAP (IntAct) [PMID 21314817]; GHRHR (BioGRID/HPRD) [PMID 1333056, 10537133].